Organism: Homo sapiens
Source: ChEA3 tissue library, brain
Content: genes co-expressed with the factor in samples of this tissue

Co-expressed genes (300):
OGT, MATR3, PPM1A, TAOK1, TSPYL1, ZYG11B, YWHAZ, CLASP2, EIF4E, PJA2, PCMTD1, ASH1L, DPYSL2, EIF4A2, ATP6V1A, BNIP3L, SUB1, RUFY3, DDX6, CEP170, ZMYM2, GTF2IP4, BRAF, OGA, CALM2,
RAP2A, SEPTIN7, FEM1B, PTPN4, RAPGEF2, TRIM2, RFX3, EPS15, EDEM3, FAM171B, PCMTD2, CPEB4, BMPR2, SERINC1, KLHL24, RABGAP1L, RGPD6, NECAP1, MAP2, MORF4L2, ZBTB44, LSAMP, C2CD5, ARL6IP1, RB1CC1,
NR2C2, RLIM, PGAP1, ZDHHC17, AP5M1, ZBTB41, C9orf72, KIDINS220, ROBO2, EPM2AIP1, ZNF638, RP11-572P18.1, VCPIP1, WDFY3, NBEA, NCOA2, SNX13, PRKAR1A, NCKAP1, CLDN12, MED13, CSNK1A1, CDS2, LDHB, FMR1,
PIKFYVE, CKAP5, ANK2, DZIP3, CSRNP3, COG6, NUDT3, YPEL5, EHBP1, ZDBF2, TP53BP1, G3BP2, RAB6A, AKT3, CAMSAP2, RTN4, ADD2, ARHGAP5, SESN3, BIRC6, PUM2, FNIP1, PHIP, PDP1, GPATCH2L,
MAP3K2, HSPA13, HAPSTR1, KIF5C, POGZ, AKAP11, MIB1, SACS, SLC35A5, NR1D2, CAPS2, LRRTM2, PPP1R9A, STX7, CHD9, STXBP5, UBR3, CLCN3, DNAJB14, POLR2B, PIAS1, DDX5, HERC1, AASDHPPT, TTC3,
SCHIP1, TMEM170B, PIK3CA, FUT9, SBNO1, RALGAPA1, MAPK10, ZNF286A, CCSAP, BAG4, GPBP1, WDR47, ADGRL3, ADGRB3, ATAD1, NF1, NRXN1, FOCAD, HIPK3, SMIM14, FAM169A, SEC22B, TRIM23, UBA6, PTEN,
EIF4B, USP9Y, EIF4G2, FRYL, LANCL1, SYT4, B3GALNT1, SLC39A10, CDC42SE2, ANO5, NBAS, ANKRD28, SPRED1, KCNV1, ARHGEF9, ZDHHC21, FHIP2A, SLC25A46, TMOD2, BLTP1, TOP2B, SLC6A15, MAP1B, SLC25A36, SGIP1,
PTPRG, MBNL2, GPRASP3, MYORG, KLHL28, SYT11, USP33, AMER2, ACSL3, JMY, RC3H2, DDX3X, EPHA4, CAPZA2, VPS41, UBR5, CCNG2, HECTD1, TCF4, ZNF460, PRKACB, CACNA2D1, COPS2, RLF, SF3B1,
SCN3A, CAND1, OXR1, IGFL4, SAR1B, B3GALT2, GPD2, FAM234B, SPAG9, DIP2B, SLC4A8, PREPL, SATB1, MAPK8, ATP9A, DCP2, PSD3, MYO5A, CDC42BPA, DMXL2, NDUFS1, SNX30, FRRS1L, SH3BGRL2, ZNF25,
BCLAF1, CHL1, RAB30, TNKS2, PRKCA, RDH16, RNMT, RIMKLB, DDAH1, CNTN1, PDE4DIP, SMG1, SORBS1, CTNND1, MON2, MTSS1, HECA, SPIRE1, ATP2B4, FTO, WDFY1, ASTN1, ITFG1, RASGRP1, DCLK1,
NDUFA5, ALS2, XPO1, KATNAL1, NFAT5, GRIA1, RAB11FIP2, SSBP2, PTBP2, AKR1B15, ZNF451, GNG2, MARCHF6, UBC, ARHGEF12, FAR1, AKAP6, EFCAB6, HACE1, SLC7A14, SLC39A9, DNM3, SHC4, ALG10B, ACSM2A,
RASA1, USP34, USP9X, TMEM167A, REPS2, RAB3C, TOGARAM1, TRAPPC6B, UHMK1, INPP4A, MYO9A, ANKRD46, CREBRF, ATL1, PDS5B, PFN2, ATP5F1B, YWHAG, BTBD1, UBE2H, GLS, SLC38A2, MMP16, CTNNB1, TUB

Transcription factor: ATF2 (activating transcription factor 2)
